# long-chain fatty-acyl-CoA biosynthetic process

Organism: Sus scrofa
Source: Gene Ontology annotations
Aspect: biological process
Evidence codes: IBA biological aspect of ancestor; IEA electronic annotation

The chemical reactions and pathways resulting in the formation of a long-chain fatty-acyl-CoA any derivative of coenzyme A in which the sulfhydryl group is in a thioester linkage with a long-chain fatty-acyl group. A long-chain fatty acid has an aliphatic tail containing 13 to 22 carbons.

Genes annotated directly (2):
- ACSL1 (acyl-CoA synthetase long chain family member 1): involved in, IBA
- ACSL5 (acyl-CoA synthetase long chain family member 5): involved in, IBA

Genes annotated directly: involved in, IEA (6):
ELOVL7 ELOVL6 ELOVL4 ELOVL5 ELOVL1 ELOVL3

Identifier: GO:0035338
Synonyms: long-chain fatty acyl CoA biosynthetic process; long-chain fatty-acyl-CoA anabolism; long-chain fatty-acyl-CoA biosynthesis; long-chain fatty-acyl-CoA formation; long-chain fatty-acyl-CoA synthesis
Parent terms: is a long-chain fatty-acyl-CoA metabolic process; is a fatty-acyl-CoA biosynthetic process
